microRNA set: SORL1
Species: Homo sapiens
Database: miEAA, NPInter mature

microRNAs (36):
hsa-miR-1179 hsa-miR-1197 hsa-miR-1224-3p hsa-miR-1236-3p hsa-miR-1250-5p hsa-miR-128-3p hsa-miR-135a-5p hsa-miR-135b-3p hsa-miR-185-3p hsa-miR-193b-3p hsa-miR-199a-3p hsa-miR-199b-3p hsa-miR-2054 hsa-miR-2276-3p hsa-miR-30c-2-3p hsa-miR-3123 hsa-miR-3170 hsa-miR-338-3p hsa-miR-373-3p hsa-miR-4302 hsa-miR-4306 hsa-miR-466 hsa-miR-488-3p hsa-miR-494-3p hsa-miR-496
hsa-miR-520d-3p hsa-miR-524-3p hsa-miR-545-3p hsa-miR-556-3p hsa-miR-570-3p hsa-miR-603 hsa-miR-616-3p hsa-miR-647 hsa-miR-660-5p hsa-miR-766-3p hsa-miR-767-3p
